# abnormal blood pressure regulation

Organism: Mus musculus (genes given as human orthologs)
Source: Harmonizome dataset MPO Gene-Phenotype Associations
Set type: phenotype
Association: gene-phenotype associations from phenotyping studies of knockout mice
Measurement: association by various assays depending on phenotype

any anomaly in the process that modulates the force with which blood travels through the circulatory system, which is controlled by a balance of processes that increase pressure and decrease pressure (Mammalian Phenotype Ontology, MP_0010695)

Genes (8):
BMAL1, CD36, CLOCK, F2R, KLF3, PDLIM5, PTGS1, TPH2

Link: http://www.informatics.jax.org/searches/Phat.cgi?id=MP:0010695
